# nutrition disease

Organism: Mus musculus
Source: Rat Genome Database disease ontology annotations
Further genes annotated only to more specific terms: 995
Evidence codes: IMP mutant phenotype; ISO sequence orthology

An acquired metabolic disease that is characterized by an insufficient intake of food or of certain nutrients, by an inability of the body to absorb and use nutrients, or by overconsumption of certain foods.

Genes annotated directly (2):
- Hap1 (huntingtin-associated protein 1): IMP PMID:11971876
- Tfrc (transferrin receptor): ISO PMID:18373698

Identifier: DOID:374
Synonyms: Nutritional Disorder; nutritional disorders; Nutrition Disorder; nutrition disorders
Parent terms: is a acquired metabolic disease; is a Nutritional and Metabolic Diseases
Child terms with annotated genes: overnutrition (833); Wasting Syndrome (4); Infant Nutrition Disorders (1); Malnutrition (234)
